protein-malonyllysine demalonylase activity
Xenopus tropicalis, Gene Ontology annotations

Catalysis of the reaction: N(6)-malonyl-L-lysyl-[protein] + NAD+ + H2O = 2''-O-malonyl-ADP-D-ribose + nicotinamide + L-lysyl-[protein].

Identifier: GO:0036054
Synonyms: peptidyl-malonyllysine demalonylase activity; protein lysine demalonylation activity; protein malonyl lysine demalonylation activity
Parent terms: is a hydrolase activity, acting on carbon-nitrogen (but not peptide) bonds, in linear amides; is a catalytic activity, acting on a protein
Aspect: molecular function
Evidence codes: IEA electronic annotation; ISS sequence or structural similarity

Genes annotated directly (1):
- sirt5 (sirtuin 5): enables, IEA; ISS
